# protein mislocalized to cell cortex of cell tip

Organism: Schizosaccharomyces pombe
Source: PomBase single-locus phenotype annotations

A cell phenotype observed in the vegetative growth phase of the life cycle in which a protein that is not normally found in the cell cortex at one or both cell tips is observed there.

Genes whose perturbation gives this phenotype (1):
- dis2 (type 1 serine/threonine-protein phosphatase catalytic subunit Dis2): dis2delta (deletion, microscopy) PMID:17895368

Identifier: FYPO:0006873
Synonyms: ectopic protein localization to cell cortex of cell tip; protein mislocalised to cell cortex of cell tip; protein mislocalised to cell cortex of cell tip during vegetative growth; protein mislocalized to cell cortex of cell end; protein mislocalized to cell cortex of cell tip during vegetative growth; protein mislocalized to cell tip cortex
Parent terms: is a protein mislocalized to cell tip
